# Lysophosphatidic Acid LPA1 Signalling

Organism: Mus musculus
Source: SMPDB, Enrichment Map gene sets
Note: members projected from human orthologs

Genes (9):
Adcy1, Akt1, Gnb1, Gng2, Itpr1, Lpar1, Plcb1, Rock1, Srf

Identifier: SMP0063746
